GOBP_NEGATIVE_REGULATION_OF_NEURAL_PRECURSOR_CELL_PROLIFERATION
Mus musculus, MSigDB 2026.2.Mm, GO biological process

negative regulation of neural precursor cell proliferation

Exact source: GO:2000178

Members (33):
Kctd11 Spint1 Slc16a2 Nf1 Ctnna1 Cend1 Gata2 Rapgef1 Nr2e1 Slc6a4 Appl2 Vax1 Lims1 Lims2 Bdnf Ptn Ccr5 Il1b Sirt2 Pde9a Pax6 Kdm2b Btg2 Cntf Gdpd2
Wnt5a Tgfb1 Cntfr Trp53 Cd24a Ilk Spint2 Shoc2
